Organism: Homo sapiens
Source: Enrichr library Jensen TISSUES (part 1 of 2)
Set type: genes or proteins expressed in a tissue or cell type
Resource: http://tissues.jensenlab.org/

Genes (4839):
61E3, A1CF, A2M, AACS, AADAT, AAK1, AAMDC, AARS1, AARS2, AASDHPPT, AATF, ABAT, ABCA13, ABCA2, ABCA3, ABCA5, ABCA8, ABCB9, ABCC1, ABCC5, ABCD3, ABCE1, ABHD11, ABHD14B, ABHD17A,
ABHD18, ABHD6, ABI1, ABI3BP, ABITRAM, ABLIM1, ABRACL, ABTB1, AC115618, ACAA1, ACAA2, ACACA, ACADS, ACADVL, ACAP1, ACAT1, ACAT2, ACHE, ACIN1, ACLY, ACOT13, ACOT7, ACOT8, ACP1, ACSL3,
ACSL5, ACTA2, ACTN1, ACTR10, ACTR1A, ACTR1B, ACTR2, ACTR3, ACVR1B, ACVR2A, ACYP2, ADAM10, ADAM22, ADAM23, ADAM32, ADAM9, ADAMTS1, ADAMTS15, ADAMTS18, ADAMTS19, ADAMTS3, ADAMTSL3, ADAMTSL4, ADAR, ADCK2,
ADCY1, ADCY2, ADCY3, ADCY5, ADD1, ADD2, ADD3, ADGRB2, ADGRF5, ADGRG1, ADGRL1, ADGRL3, ADH4, ADH5, ADIPOR1, ADIPOR2, ADM, ADNP, ADO, ADORA1, ADPGK, ADRA2C, ADRM1, ADSL, AEBP1,
AEBP2, AFF4, AFG2A, AFTPH, AGAP1, AGAP3, AGL, AGO2, AGPAT1, AGPAT2, AGPAT3, AGPAT5, AGR3, AGT, AGTPBP1, AGXT2, AHCTF1, AHCYL1, AHI1, AHSA1, AHSA2P, AIG1, AIMP1, AIP, AK1,
AK2, AK5, AK7, AKAP11, AKAP12, AKAP13, AKAP17A, AKAP8, AKAP8L, AKIP1, AKIRIN1, AKIRIN2, AKR1A1, AKR1B1, AKR1E2, AKT3, AKTIP, ALAD, ALAS1, ALCAM, ALDH18A1, ALDH1A1, ALDH2, ALDH3A2, ALDH5A1,
ALDH6A1, ALDH7A1, ALDH9A1, ALDOC, ALG5, ALK, ALKBH4, ALKBH5, ALS2CL, AMD1, AMMECR1, AMN, AMPD2, AMPH, AMT, AMZ2, ANAPC1, ANAPC11, ANAPC13, ANAPC15, ANAPC5, ANAPC7, ANGEL1, ANK2, ANK3,
ANKAR, ANKHD1, ANKMY2, ANKRD10, ANKRD11, ANKRD13C, ANKRD16, ANKRD17, ANKRD2, ANKRD20A1, ANKRD24, ANKRD30B, ANKRD31, ANKRD35, ANKRD36BP1, ANKRD42, ANKRD46, ANKS1A, ANO8, ANP32A, ANP32B, ANP32E, ANXA11, ANXA5, ANXA6,
ANXA7, AP1B1, AP1S3, AP2A1, AP2B1, AP2M1, AP2S1, AP3B1, AP3B2, AP3D1, AP3M2, AP3S1, APBA2, APBB1, APC, APC2, APEX1, APLP1, APLP2, APMAP, APOC2, APOD, APOE, APOL1, APOL2,
APOL3, APOO, APP, APPBP2, APRT, AQP6, ARB2A, ARCN1, ARF1, ARF3, ARF4, ARF5, ARFGAP1, ARFGAP3, ARFGEF1, ARFGEF3, ARFIP2, ARFRP1, ARGLU1, ARHGAP1, ARHGAP10, ARHGAP17, ARHGAP18, ARHGAP21, ARHGAP22,
ARHGAP32, ARHGAP33, ARHGAP35, ARHGAP4, ARHGAP42, ARHGAP44, ARHGAP45, ARHGAP5, ARHGDIG, ARHGEF1, ARHGEF10L, ARHGEF12, ARHGEF17, ARHGEF18, ARHGEF2, ARHGEF25, ARHGEF3, ARHGEF4, ARHGEF6, ARHGEF9, ARID1A, ARID5B, ARK2C, ARK2N, ARL1,
ARL13A, ARL2BP, ARL3, ARL4C, ARL4D, ARL5A, ARL6IP1, ARL6IP4, ARL6IP5, ARL8B, ARMC1, ARMC5, ARMC6, ARMCX1, ARMCX3, ARMCX6, ARNT2, ARPC1A, ARPC2, ARPC3, ARPC4, ARPC5, ARPP19, ARPP21, ARRDC1,
ARRDC1-AS1, ARSG, ARSK, ARTN, ARV1, ARVCF, AS3MT, ASAH1, ASAP1, ASAP2, ASAP3, ASB8, ASCL1, ASH2L, ASIC1, ASIC4, ASL, ASMTL, ASNS, ASPH, ASRGL1, ASS1, ASTE1, ASTN1, ASXL2,
ATAT1, ATF4, ATF5, ATF7IP2, ATG12, ATG13, ATG2A, ATG3, ATG4C, ATG4D, ATG9A, ATIC, ATMIN, ATOH8, ATOSA, ATOSB, ATOX1, ATP11B, ATP13A2, ATP13A3, ATP13A4, ATP1A1-AS1, ATP1A2, ATP1A3, ATP1B2,
ATP1B3, ATP2A1, ATP2A2, ATP2B1, ATP2B2, ATP2B4, ATP5F1A, ATP5F1B, ATP5F1D, ATP5F1E, ATP5IF1, ATP5MC2, ATP5MC3, ATP5MF, ATP5MG, ATP5MJ, ATP5MK, ATP5PB, ATP5PD, ATP5PF, ATP5PO, ATP6AP1, ATP6AP2, ATP6V0A1, ATP6V0B,
ATP6V0C, ATP6V0D1, ATP6V0E1, ATP6V0E2, ATP6V1A, ATP6V1B2, ATP6V1F, ATP6V1G1, ATP6V1G2, ATP6V1H, ATP8A1, ATP8A2, ATP8B4, ATP9A, ATPAF1, ATRN, ATRNL1, ATRX, ATXN1, ATXN10, ATXN2L, ATXN7L3, AUH, AUP1, AUTS2,
AVPI1, AWAT1, AZGP1, AZI2, AZIN1, AZIN2, B1H0U8, B2M, B3GAT1, B3GLCT, B3GNT1, B3GNT4, B4GALT4, B4GALT5, BAALC, BABAM1, BACE1, BAG1, BAG6, BAHD1, BAIAP2, BANF1, BAP1, BASP1, BAZ1B,
BAZ2A, BBC3, BBLN, BBS1, BBS2, BBX, BCAN, BCAP31, BCAS1, BCAS2, BCAT2, BCL11A, BCL2L1, BCL2L13, BCL2L2, BCL6, BCL7B, BCL7C, BCLAF1, BCOR, BCR, BECN1, BEGAIN, BEND5, BEST1,
BEX1, BEX3, BEX4, BHLHE40, BICRA, BIN1, BIRC2, BIRC6, BIVM, BLCAP, BLOC1S1, BLOC1S6, BLTP1, BLTP2, BLTP3B, BLVRB, BMAL1, BMERB1, BMI1, BMP1, BMP6, BMP7, BNC2, BNIP2, BNIP3,
BNIP3L, BOD1L1, BOK, BORCS6, BPHL, BRD2, BRD3, BRD4, BRD7, BRD8, BRD9, BRI3, BRINP1, BRMS1L, BROX, BRPF1, BRWD3, BSDC1, BSG, BSN, BTAF1, BTBD1, BTBD10, BTBD2, BTBD3,
BTBD6, BTBD8, BTF3L4, BTG2, BTN3A1, BTNL3, BUB3, BUD31, BZW1, BZW2, C11ORF48, C11orf58, C11orf68, C12orf57, C12orf76, C14orf132, C14orf39, C15orf61, C16orf78, C19orf53, C1D, C1orf115, C1orf122, C1orf198, C1orf21,
C1orf216, C1orf35, C1orf52, C1orf56, C1orf87, C1QBP, C1QL1, C1QTNF6, C2CD2L, C2orf69, C3orf18, C5orf15, C5orf24, C6orf62, C8orf33, C9orf85, CA11, CA14, CA2, CAB39, CABIN1, CABP1, CACNA1A, CACNA2D2, CACNB3,
CACNG3, CACYBP, CADM1, CAGE1, CALB2, CALCOCO1, CALCOCO2, CALM1, CALM2, CALM3, CALR, CALU, CALY, CAMK1G, CAMK2A, CAMK2G, CAMK2N1, CAMK2N2, CAMKK2, CAMKV, CAMLG, CAMSAP2, CAMTA1, CAMTA2, CANT1,
CANX, CAP1, CAP2, CAPN1, CAPN12, CAPN2, CAPNS1, CAPRIN1, CAPRIN2, CAPS2, CAPZA1, CAPZA2, CAPZB, CARHSP1, CARM1, CARMIL2, CARMIL3, CARNS1, CARS1, CASC3, CASD1, CASK, CASP8, CASP9, CAST,
CATSPERZ, CBR1, CBX1, CBX2, CBX3, CBX5, CBX6, CBX7, CCAR1, CCDC110, CCDC117, CCDC120, CCDC125, CCDC136, CCDC148, CCDC157, CCDC18, CCDC186, CCDC25, CCDC28A, CCDC47, CCDC62, CCDC71, CCDC73, CCDC8,
CCDC83, CCDC85A, CCDC85B, CCDC9, CCDC90B, CCDC92, CCER1, CCK, CCKBR, CCNC, CCND2, CCND3, CCNDBP1, CCNG1, CCNH, CCNI, CCNL1, CCNP, CCNY, CCS, CCT2, CCT3, CCT4, CCT5, CCT6A,
CCT7, CCT8, CD109, CD151, CD164, CD200, CD2BP2, CD46, CD47, CD59, CD6, CD63, CD68, CD72, CD74, CD81, CD83, CD9, CD99, CD99L2, CDAN1, CDC123, CDC14B, CDC16, CDC20,
CDC40, CDC42, CDC42BPA, CDC42SE2, CDC50A, CDH10, CDH11, CDH13, CDH18, CDH2, CDHR3, CDIPT, CDK10, CDK11A, CDK14, CDK16, CDK17, CDK2AP1, CDK2AP2, CDK5, CDK5R2, CDK5RAP3, CDKN1A, CDKN1B, CDR2L,
CDRT15, CDS2, CDV3, CEACAM19, CEBPB, CEBPD, CELF1, CELF2, CELF3, CELF4, CELSR2, CEMP1, CEND1, CENPB, CENPBD1P, CENPH, CENPK, CENPL, CENPS-CORT, CEP104, CEP128, CEP15, CEP170, CEP19, CEP20,
CEP57L1, CEP85L, CERCAM, CERKL, CERS6, CES2, CETN2, CETN3, CFAP298, CFAP300, CFAP36, CFAP410, CFAP43, CFAP45, CFAP53, CFAP58, CFAP70, CFAP97D1, CFB, CFDP1, CGAS, CHAC2, CHCHD3, CHCHD7, CHCT1,
CHD1L, CHD3, CHD4, CHD6, CHD8, CHGA, CHGB, CHID1, CHL1, CHLSN, CHMP1A, CHMP2B, CHMP3, CHMP4A, CHMP4B, CHMP5, CHMP7, CHN1, CHORDC1, CHP1, CHPF, CHPF2, CHPT1, CHRDL1, CHRNA3,
CHRNB2, CHST1, CHST15, CHST2, CHST9, CHURC1-FNTB, CIAO2A, CIAO2B, CIAPIN1, CIC, CIDEB, CIMIP2A, CIMIP2C, CIRBP, CISD1, CIT, CIZ1, CKAP4, CKAP5, CKB, CKMT1A, CKMT1B, CKS2, CLASP1, CLASP2,
CLASRP, CLCN3, CLCN7, CLDN15, CLDN5, CLDND1, CLEC18C, CLEC3B, CLEC4F, CLIC4, CLINT1, CLIP1, CLIP2, CLIP3, CLK1, CLK2, CLK3, CLNK, CLNS1A, CLPP, CLPTM1, CLSTN1, CLSTN3, CLTA, CLTC,
CLTCL1, CLTRN, CLU, CLUH, CMAS, CMC2, CMC4, CMPK1, CMPK2, CMTR1, CMYA5, CNBP, CNDP1, CNDP2, CNGB3, CNIH1, CNIH4, CNOT1, CNOT2, CNOT7, CNOT9, CNP, CNPPD1, CNPY2, CNPY3,
CNPY4, CNRIP1, CNST, CNTN4, CNTNAP1, CNTNAP2, CNTRL, COA4, COASY, COBL, COG1, COG6, COG8, COL11A2, COL16A1, COL18A1, COL24A1, COL27A1, COL28A1, COL4A2, COL5A3, COL6A1, COL9A3, COLGALT1, COLGALT2,
COMMD2, COMMD3, COMMD4, COMMD7, COMMD8, COMMD9, COMP, COPA, COPB1, COPB2, COPE, COPG1, COPRS, COPS2, COPS3, COPS4, COPS5, COPS6, COPS7A, COPS8, COPS9, COPZ1, COQ5, COQ8B, COQ9,
CORO2B, CORO7-PAM16, COTL1, COX11, COX14, COX19, COX4I1, COX5A, COX5B, COX6A1, COX6B1, COX6C, COX7A1, COX7A2, COX7A2L, COX7B, COX7C, COX8A, COXFA4, CPAP, CPE, CPN2, CPSF2, CPSF7, CPT1A,
CPT1B, CPTP, CRACDL, CRAT, CRBN, CRCP, CREB3, CREB3L1, CREB3L2, CREB3L3, CREBL2, CREG1, CRELD2, CRIP1, CRK, CRMP1, CROT, CRTAC1, CRTC3, CRY2, CRYAB, CRYGD, CRYL1, CRYM, CRYZL1,
CS, CSDE1, CSE1L, CSF1, CSF1R, CSGALNACT1, CSGALNACT2, CSK, CSMD3, CSN2, CSNK1A1, CSNK1D, CSNK1E, CSNK1G2, CSNK2A1, CSNK2B, CSPG5, CSPP1, CSRNP1, CSRP1, CSRP2, CST3, CSTB, CSTF2, CSTF3,
CSTPP1, CTBP1, CTBP2, CTCF, CTDNEP1, CTDSP1, CTDSP2, CTIF, CTNNA1, CTNNA2, CTNNA3, CTNNB1, CTNNBIP1, CTNNBL1, CTNND1, CTNND2, CTR9, CTSA, CTSB, CTSD, CTSF, CTSH, CTSL, CTTN, CUBN,
CUEDC2, CUL1, CUL3, CUL5, CUTA, CUX1, CUX2, CWC22, CX3CL1, CXADR, CXCL14, CYB561D1, CYB5B, CYB5R3, CYB5R5, CYBC1, CYC1, CYCS, CYFIP1, CYFIP2, CYGB, CYP2A13, CYP2A7, CYP46A1, CYP4F12,
CYP4F2, CYP51A1, CYRIA, CYRIB, CYSLTR2, CYSTM1, CYTH1, CYTH2, CZIB, DAAM2, DAB1, DAD1, DAG1, DALRD3, DAP3, DARS1, DAW1, DAZAP1, DAZAP2, DBNDD2, DBP, DCAF4L1, DCAF6, DCAF7, DCAF8,
DCBLD1, DCDC2, DCLK1, DCLK3, DCP2, DCTN1, DCTN2, DCTN3, DCTN5, DCTN6, DCTPP1, DCXR, DDAH1, DDB1, DDB2, DDHD1, DDHD2, DDIT3, DDIT4, DDOST, DDR1, DDRGK1, DDX1, DDX17, DDX18,
DDX19B, DDX21, DDX24, DDX39B, DDX3X, DDX41, DDX42, DDX46, DDX47, DDX49, DDX5, DDX50, DDX53, DDX54, DDX55, DDX56, DDX59, DECR1, DECR2, DEGS1, DEK, DELE1, DENND10, DENND2B, DENND4B,
DENND4C, DENND5A, DENR, DERL2, DEUP1, DEXI, DFFA, DGAT2L6, DGCR2, DGCR6, DGKA, DGKD, DGKE, DGKZ, DGLUCY, DGUOK, DHCR24, DHFR, DHRS1, DHRS3, DHRS4, DHRS7, DHRSX, DHX15, DHX16,
DHX30, DHX32, DHX36, DHX40, DHX9, DIAPH1, DICER1, DIP2C, DIRAS2, DIRC1, DIXDC1, DKC1, DKK3, DLD, DLG1, DMGDH, DMKN, DMRT2, DMRTB1, DMTN, DMWD, DNAAF5, DNAH17, DNAH3, DNAH6,
DNAI3, DNAJA1, DNAJA3, DNAJB1, DNAJB12, DNAJB2, DNAJB6, DNAJC2, DNAJC24, DNAJC25, DNAJC4, DNAJC6, DNAJC7, DNAJC8, DNASE1, DNER, DNM1, DNM3, DNMBP, DNMT1, DNTTIP1, DNTTIP2, DOCK1, DOCK11, DOCK3,
DOCK4, DOCK7, DOCK9, DOHH, DOK1, DPH1, DPM1, DPM3, DPP10, DPP6, DPP7, DPP8, DPP9, DPY19L4, DPY30, DPYSL2, DRAM2, DRAP1, DRC1, DRC2, DRC4, DRG1, DRG2, DSCR4, DSEL,
DST, DSTN, DTD2, DTNBP1, DTX4, DUOX2, DUS2, DUSP1, DUSP14, DUSP22, DUSP26, DUSP3, DUSP6, DUSP8, DUT, DVL1, DXO, DYDC1, DYDC2, DYNC1H1, DYNC1I1, DYNC1I2, DYNC1LI1, DYNC1LI2, DYNC2I2,
DYNC2LI1, DYNLL1, DYNLRB1, DYNLT2, DYNLT3, DYRK1A, DYSF, E7EQL1, EAF1, EAPP, EBAG9, ECE1, ECH1, ECHS1, ECPAS, ECSIT, EDF1, EDIL3, EDRF1, EEF1A2, EEF1B2, EEF1D, EEF2, EEIG1, EFCAB13,
EFCAB14, EFHD1, EFHD2, EFNA1, EFR3A, EFS, EFTUD2, EGFL7, EGFL8, EGFLAM, EGR4, EHBP1, EHD3, EHD4, EI24, EIF1, EIF1AX, EIF1B, EIF2AK1, EIF2AK4, EIF2B2, EIF2B5, EIF2S1, EIF2S2, EIF3A,
EIF3B, EIF3CL, EIF3D, EIF3E, EIF3F, EIF3G, EIF3H, EIF3I, EIF3K, EIF3L, EIF3M, EIF4A1, EIF4A2, EIF4A3, EIF4B, EIF4E2, EIF4G1, EIF4G2, EIF4G3, EIF4H, EIF5, EIF5A, EIF5B, EIF6, ELAVL3,
ELAVL4, ELMO1, ELMOD2, ELOB, ELOC, ELOF1, ELOVL4, ELOVL5, ELP3, EMC2, EMC3, EMC7, EML2, EML4, EML6, ENAH, ENC1, ENDOD1, ENGASE, ENO1, ENO2, ENOPH1, ENPP2, ENPP4, ENSA,
ENTPD4, ENTR1, ENTREP2, ENTREP3, ENY2, EOMES, EP300, EPAS1, EPB41L1, EPB41L2, EPB41L3, EPB41L5, EPHA4, EPHB3, EPHB4, EPHX1, EPM2AIP1, EPRS1, EPS15, ERAP1, ERBIN, ERC2, ERCC1, ERCC3, ERF,
ERG28, ERGIC1, ERGIC2, ERGIC3, ERH, ERI1, ERLEC1, ERMN, ERP29, ERP44, ERV3-1, ESCO2, ESD, ESF1, ESPN, ESRRA, ESYT1, ESYT2, ETFA, ETFB, ETFRF1, ETNPPL, ETS2, ETV3, ETV5,
ETV7, EVA1A, EVI2A, EVL, EVPL, EWSR1, EXOC1, EXOC3, EXOC3L2, EXOC4, EXOC7, EXOSC3, EXOSC7, EXTL2, EZH1, EZR, F3, F8A1, F8A2, FA2H, FAAP20, FABP5, FABP7, FADS1, FADS2,
FAH, FAHD2B, FAIM2, FAM107A, FAM107B, FAM111B, FAM120A, FAM131A, FAM131B, FAM133A, FAM13B, FAM153A, FAM153B, FAM156A, FAM162B, FAM168A, FAM171A1, FAM174A, FAM184A, FAM193B, FAM20B, FAM216A, FAM219A, FAM222B, FAM229B,
FAM234B, FAM32A, FAM3C, FAM3D, FAM43B, FAM50A, FAM53B, FAM53C, FAM81B, FAM89B, FAM8A1, FANCL, FANK1, FARSB, FASN, FASTK, FAT1, FAT4, FAU, FBH1, FBL, FBRS, FBXL12, FBXL14, FBXL2,
FBXL3, FBXL5, FBXL7, FBXO16, FBXO21, FBXO34, FBXO41, FBXO7, FBXO8, FBXO9, FBXW11, FBXW4, FBXW7, FBXW8, FBXW9, FCGRT, FDFT1, FDPS, FDX1, FEM1B, FEM1C, FERD3L, FEZ1, FEZ2, FGD1,
FGF1, FGF13, FGF21, FGFR1, FGFR1OP2, FGFR2, FGFR3, FHIT, FHL1, FIBP, FIG4, FIP1L1, FKBP15, FKBP1A, FKBP1C, FKBP2, FKBP3, FKBP4, FKBP8, FKBP9, FLII, FLNA, FLNB, FLOT2, FLRT2,
FLYWCH2, FMN1, FMNL2, FMOD, FMR1, FNBP1, FNBP1L, FNBP4, FNDC4, FNIP1, FNTA, FOLR1, FOLR2, FOXA3, FOXG1, FOXH1, FOXJ1, FOXJ2, FOXJ3, FOXN3, FOXO1, FOXO3, FOXO4, FOXP1, FPGS,
FRA10AC1, FRG1, FRMD5, FRYL, FSCB, FSCN1, FSD1L, FSTL1, FSTL5, FTH1, FTO, FTSJ1, FUBP1, FUBP3, FUNDC1, FURIN, FUS, FUT3, FUT7, FUT8, FUT9, FUZ, FXR2, FXYD3, FXYD6,
FXYD7, FYB1, FYN, FYRD1, FZD3, G3BP2, G6PC3, G6PD, GAB2, GAB3, GAB4, GABARAP, GABARAPL2, GABARAPL3, GABBR1, GABBR2, GABPB2, GABRA1, GABRA2, GABRB1, GABRR2, GAD1, GAD2, GADD45A, GADD45B,
GADD45GIP1, GAK, GALNT11, GALNT17, GALNT2, GALNTL5, GALNTL6, GANAB, GANC, GAP43, GAR1, GAREM2, GARS1, GAS2, GAS2L1, GAS7, GATAD2B, GATD3, GATM, GBA2, GBP4, GCA, GCC2, GCN1, GCOM1,
GCSH, GDE1, GDF11, GDI1, GDI2, GDPD1, GDPD2, GDPD5, GEMIN5, GET1, GET3, GET4, GFAP, GFER, GFOD1, GGA1, GGACT, GGCT, GGPS1, GH2, GHITM, GIGYF2, GIMAP7, GINM1, GINS2,
GIPC1, GIT1, GJA1, GJB1, GKAP1, GLDN, GLG1, GLI3, GLMP, GLO1, GLOD4, GLP1R, GLRB, GLRX, GLRX2, GLRX5, GLS, GLS2, GLT8D1, GLUD2, GLUL, GMFB, GMPS, GNA11, GNA14,
GNAI2, GNAO1, GNAQ, GNAS, GNB1, GNB5, GNG3, GNG5, GNG5B, GNL1, GNL3, GNPAT, GNPDA1, GNPTAB, GNPTG, GOLGA3, GOLGA7, GOLM1, GOLM2, GOLPH3, GON7, GORASP2, GOSR1, GOT1, GOT2,
GP1BB, GPAT4, GPATCH4, GPBP1, GPBP1L1, GPC1, GPC5, GPD1L, GPI, GPM6A, GPM6B, GPN1, GPR107, GPR153, GPR27, GPR37, GPRASP1, GPRC5B, GPS1, GPX1, GPX3, GPX4, GRAMD2A, GRAMD2B, GRB10,
GRB2, GRB7, GRHPR, GRIA1, GRIA2, GRIK1, GRINA, GRIPAP1, GRK6, GRM3, GRM4, GRN, GRPEL2, GRSF1, GRTP1, GSK3A, GSN, GSS, GSTA4, GSTK1, GSTM3, GSTO1, GSTP1, GSTT1, GSTZ1,
GTF2A2, GTF2E2, GTF2F1, GTF2F2, GTF2H2, GTF2H2C, GTF2H5, GTF2I, GTF3C1, GTF3C2, GTSF1L, GUCA2A, GUCY1A1, GUCY1B1, GUK1, GYG1, GYPC, H1-0, H1-10, H1-8, H2AC21, H2AC25, H2AX, H2AZ1, H2AZ2,
H2BC26, H2BW2, H3-3A, H3-3B, H3-5, H3BLX2, H4C3, H4C9, HACD2, HADH, HADHA, HADHB, HAGH, HAGHL, HAMP, HAUS5, HAX1, HCFC1R1, HCLS1, HDAC1, HDAC2, HDAC3, HDAC6, HDAC7, HDAC8,
HDDC2, HDGFL1, HDGFL3, HDHD5, HDLBP, HEATR5A, HEBP2, HECA, HECTD1, HECTD4, HECW1, HEG1, HELQ, HEMGN, HERC1, HERC2, HERC4, HERPUD1, HERPUD2, HES1, HEXB, HEXIM1, HEY1, HGS, HIF1A,
HIGD1A, HINT1, HIP1R, HIPK1, HIPK2, HIVEP2, HK1, HLA-DMB, HLA-E, HLCS, HLF, HLTF, HMBOX1, HMG20A, HMGA1, HMGCL, HMGCS1, HMGN1, HMGN3, HMGN4, HMOX2, HMX1, HMX3, HNF1B, HNRNPA0,
HNRNPA2B1, HNRNPA3, HNRNPAB, HNRNPC, HNRNPD, HNRNPDL, HNRNPH1, HNRNPH2, HNRNPH3, HNRNPK, HNRNPL, HNRNPM, HNRNPR, HNRNPU, HNRNPUL1, HNRNPUL2, HOMER1, HOPX, HORMAD1, HOXB3, HOXC11, HOXC13, HOXC8, HP1BP3, HPCAL1,
HPCAL4, HPF1, HPN, HPRT1, HPS6, HRAS, HRNR, HS3ST2, HS6ST2, HSBP1, HSD17B11, HSD17B12, HSD17B4, HSF4, HSP90AA1, HSP90AB1, HSP90B1, HSPA12A, HSPA12B, HSPA13, HSPA1A, HSPA1B, HSPA2, HSPA5, HSPA8,
HSPA9, HSPB1, HSPB6, HSPB8, HSPBP1, HSPD1, HSPE1, HSPH1, HTATSF1, HTR6, HTRA1, HTT, HUWE1, HYOU1, IARS1, IARS2, IBSP, ICAM1, ICE1, ID1, ID2, IDH1, IDH2, IDH3A, IDH3B,
IDS, IER2, IER3IP1, IER5, IFFO1, IFI30, IFI35, IFITM1, IFNAR2, IFNGR1, IFNGR2, IFNK, IFRD1, IFT46, IFT57, IFT80, IFT81, IGBP1, IGFBP5, IGFBP6, IGFBP7, IGSF5, IGSF8, IGSF9, IK,
IKZF1, IL17RA, IL17RE, IL18BP, IL1RAP, IL22RA2, IL6ST, ILF3, ILK, ILRUN, IMMP2L, IMMT, IMP3, IMP4, IMPA1, IMPDH1, INA, INF2, INO80B, INO80D, INPP1, INPP5A, INPP5E, INPP5F, INSIG1,
INSM2, INSR, INTS10, INTS3, IP6K1, IPCEF1, IPO13, IPO5, IPO7, IPO9, IQCC, IQCJ, IQGAP1, IQGAP3, IQSEC1, IQSEC2, IQSEC3, IRAK1, IRF2BP1, IRF3, IRGQ, IRS2, IRX3, ISCA1, ISCU,
ISG15, ISL2, ISY1, ITFG1, ITGA5, ITGA9, ITGAE, ITGAL, ITGAV, ITGB1, ITGB1BP1, ITGB4, ITGB7, ITIH2, ITIH5, ITM2A, ITM2B, ITM2C, ITPA, ITPK1, ITPR1, ITPRID2, IVNS1ABP, IWS1, JADE1,
JAG2, JAK1, JAM2, JCAD, JMJD1C, JOSD1, JPT1, JSRP1, JTB, JUNB, JUND, JUP, KALRN, KANSL1L, KARS1, KAT2A, KAT2B, KAT6A, KAT8, KATNIP, KAZN, KBTBD11, KBTBD2, KCMF1, KCNA6,
KCNAB2, KCNB1, KCNC1, KCND3, KCNF1, KCNG4, KCNH3, KCNH6, KCNJ4, KCNJ6, KCNK1, KCNN4, KCNQ2, KCNS1, KCNT2, KCTD1, KCTD12, KCTD2, KCTD7, KDELR2, KDM1B, KDM2A, KDM3A, KDM4A, KDM4B,
KDM5C, KEAP1, KGD4, KHDRBS1, KHDRBS2, KHDRBS3, KHSRP, KIAA0232, KIAA0319L, KIAA0513, KIAA0930, KIAA1143, KIAA1191, KIAA1586, KIAA1958, KIDINS220, KIF13A, KIF1A, KIF1B, KIF1C, KIF21A, KIF21B, KIF23, KIF27, KIF3B,
KIF3C, KIF5B, KIF5C, KIFAP3, KIFBP, KIFC3, KIRREL2, KIT, KLC1, KLF14, KLF16, KLF2, KLHDC2, KLHDC3, KLHL2, KLHL23, KLHL38, KLHL9, KLK1, KLK9, KM-PA-2, KMT2A, KMT2E, KMT5C, KPNA2,
KPNA3, KPNA6, KPNB1, KRAS, KRR1, KRT10, KRTAP3-2, KRTAP4-2, KTN1, KYAT3, L1CAM, LAGE3, LAMA1, LAMA5, LAMB4, LAMC2, LAMP1, LAMP2, LAMTOR1, LAMTOR3, LAMTOR5, LANCL1, LAP3, LAPTM4A, LAPTM4B,
LARP1, LARP1B, LARP4, LARP6, LARP7, LARS1, LAS1L, LASP1, LBX2, LCLAT1, LCMT1, LCN2, LCN8, LDB2, LDB3, LDHA, LDOC1, LEMD2, LEMD3, LENG1, LENG8, LEPROT, LGALS1, LGALS3, LGALS3BP,
LGALS9, LGI1, LHFPL2, LHFPL6, LHPP, LHX2, LHX8, LIF, LILRA4, LIMCH1, LIME1, LIMS1, LIMS2, LIMS4, LIN28B, LIN54, LIPA, LIPE, LIPI, LIPJ, LIPM, LITAF, LMAN1L, LMAN2, LMBR1L,
LMBRD1, LMNA, LMNTD1, LMO3, LMO4, LMOD3, LMTK1, LMTK3, LOC101060037, LONP1, LONP2, LPAR1, LPCAT4, LPIN2, LRCH4, LRIG1, LRP1, LRP10, LRP11, LRP4, LRP8, LRPAP1, LRPPRC, LRR1, LRRC28,
LRRC39, LRRC47, LRRC49, LRRC4C, LRRC58, LRRC59, LRRC7, LRRC8A, LRRC8B, LRRC8D, LRRCC1, LRRFIP1, LRRIQ1, LRRIQ3, LRRK2, LRRN3, LRRTM1, LRRTM2, LRSAM1, LSAMP, LSG1, LSM1, LSM12, LSM3, LSM4,
LSM6, LSM7, LSMEM2, LSP1, LSS, LTA4H, LTAP1, LTBR, LUC7L2, LUC7L3, LUZP1, LVRN, LY6H, LYL1, LYPLA1, LYRM1, LYRM9, LYSMD1, LYSMD4, LZIC, LZTR1, LZTS3, MAB21L4, MACF1, MACROD1,
MACROH2A1, MADD, MAEA, MAG, MAGED1, MAGED2, MAGEF1, MAGEH1, MAGI2, MAGI3, MAGOH, MAL, MAN1A2, MAN2A1, MAN2A2, MAN2B2, MANF, MAOA, MAP10, MAP1A, MAP1B, MAP1LC3B, MAP1LC3B2, MAP1S, MAP2K1,
MAP2K2, MAP2K3, MAP2K4, MAP2K5, MAP3K11, MAP3K12, MAP3K19, MAP4, MAP4K4, MAP6D1, MAP7, MAP7D1, MAPK1IP1L, MAPK6, MAPK8IP1, MAPK8IP2, MAPK8IP3, MAPK9, MAPKAPK2, MAPKAPK3, MAPKBP1, MAPRE1, MAPRE2, MAPRE3, MAPT,
MARCHF4, MARCHF6, MARCKS, MARF1, MARK3, MARK4, MARS1, MARVELD3, MAST2, MAST3, MAT2A, MAT2B, MATR3, MAX, MBD1, MBD3, MBD4, MBIP, MBL2, MBNL2, MBOAT2, MBOAT7, MBP, MBTPS1, MCAM,
MCC, MCCC1, MCCD1, MCF2L, MCFD2, MCL1, MCM7, MCTP1, MDH1, MDH2, MEA1, MEAF6, MECP2, MED10, MED13, MED13L, MED15, MED23, MED29, MED7, MEF2C, MEF2D, MEGF9, MEPCE, MEST,
METAP1, METTL14, METTL15, METTL21A, METTL26, METTL3, METTL5, METTL9, MFF, MFGE8, MFN2, MFRP, MFSD2A, MFSD2B, MGAT1, MGLL, MGST1, MGST2, MGST3, MIB1, MICAL2, MICOS13, MICU1, MICU2, MID1IP1,
MIDN, MIEN1, MIF, MIIP, MIMS2, MINDY3, MIPOL1, MIR9-1HG, MIS18BP1, MISO1, MISP, MITF, MKKS, MKNK1, MKNK2, MKRN1, MKRN2, MLC1, MLEC, MLF2, MLH1, MLXIPL, MMADHC, MMD, MMGT1,
MMP19, MMP24, MMP25, MMS19, MND1, MNMIP1, MNT, MOAP1, MOB1A, MOB3B, MOB4, MOBP, MOCS2, MOG, MOGAT3, MON1A, MON2, MORC2, MORF4L1, MORF4L2, MOSPD3, MPC1, MPC2, MPHOSPH10, MPHOSPH6,
MPP1, MPP2, MPP3, MPPED1, MPV17, MPV17L2, MRAS, MRC2, MRE11, MRFAP1, MRFAP1L1, MRM2, MROH2B, MRPL11, MRPL12, MRPL14, MRPL18, MRPL2, MRPL20, MRPL23, MRPL24, MRPL28, MRPL3, MRPL33, MRPL35

Gene list: Cingulate_cortex
